# TMC4 IDG ionchannel ARCHS4 coexpression

Organism: Homo sapiens
Source: Enrichr library ARCHS4 IDG Coexp
Set type: genes whose expression correlates most with the named gene across public RNA-seq samples
Resource: http://amp.pharm.mssm.edu/archs4

Genes (299):
STOML3, PRSS8, CFAP44, KATNIP, SCNN1A, CLXN, SHROOM3, PLXNB1, MUC1, CASZ1, PHGR1, AK7, CNGA4, ROPN1L, EPS8L3, TMEM190, PLEKHG6, CDH1, MS4A8, LRRC10B, CFAP263, CACNG6, CCDC17, APOBEC4, AMN,
TACSTD2, CR392000.1, WDR38, SPATA18, CYP2F1, DNAH5, DNAH9, ARHGEF16, SACK1E, CAPS, TFF3, MUC5AC, CFAP100, CFAP57, BPIFA1, CLIC6, ELF3, FXYD3, FUT2, KIF12, TJP3, DRC3, SPAG17, ODAD3, CBLC,
TMPRSS2, TEKT1, TRPM4, VILL, CFAP70, DTHD1, AQP5, AGR3, PRR15L, TEKT4, ABCA13, VWA3B, C11orf97, DNAH2, TRPV4, DNAAF3, MOGAT2, CIB1, SSH3, ARHGAP39, ENTPD8, BTNL3, ATP8B1, NHLRC4, USH1C,
TPPP3, HOATZ, ZDHHC1, MUC13, CD164L2, CCDC170, RABL2B, CABCOCO1, FAM3B, EHF, C1orf87, SDCBP2, TMEM125, AGBL2, DNAAF8, LRRC23, CLMN, ESRP2, RSPH1, DNAI2, IFT172, ERBB3, TSPAN1, AGR2, MUC2,
PLPP2, CYB561, CDC50B, FHAD1, DNAH3, GPA33, CDC42EP5, MYH14, EPHX1, CROCC2, DLEC1, CIBAR2, CALML4, SPEF1, NHERF4, DRC7, C7orf57, MUC20, TMEM45B, CNKSR1, ERICH3, NWD1, UBXN10, ECRG4, CGN,
GSTA2, CFAP65, CCDC33, SPDEF, ADH7, RSPH4A, CDHR5, TUBA4B, NHSL3, CFAP90, PLS1, CLDN3, MAPK15, CIMIP1, MUC4, DNAH12, PRDX5, PRR15, TTLL10, PPP1R16A, WFDC6, SMIM22, AOC1, CYP2B7P, LCN2,
CDHR3, ST6GALNAC1, DDR1, CYP4B1, KRT19, CCDC60, CFAP91, CFAP73, MORN5, LGALS4, SACK1H, ODAD1, DRC1, IQANK1, WFDC2, DNAAF1, LOC102723475, EPN3, CDX2, CCDC78, HHLA2, B4GALNT3, CLRN3, CCDC40, VSIG2,
CIMAP3, FOXJ1, BAIAP2L1, SAXO2, SCNN1B, RBM47, RP11-467J12.4, DUOX1, PTK6, CAPSL, CFAP45, GAS2L2, CFAP43, ALDH3B1, CFAP141, CAPN8, INAVA, TMEM231, BAIAP2L2, MYO5B, EPS8L2, FUT6, GUCA2A, PLEKHA7, GRHL2,
HID1, PRR29, TSPAN8, IHH, CELSR1, CHST9, EPCAM, PSCA, KIAA1671, BPIFB1, CHP2, SELENBP1, CCDC190, DNAH10, MYO1D, B3GNT3, RAB25, CAPN9, CRACR2B, PTPRH, BICDL2, PLEKHS1, ECT2L, ST14, CDS1,
SLC35A3, F11R, DCDC2B, SCGB1A1, SPINT1, ERN2, MLPH, CES2, PIGR, SLC39A5, KLF5, GSTA1, CFAP52, PLEKHG7, DNAI1, SLPI, ALDH3A1, LRRC46, CFAP77, LDLRAD1, FAM3D, TMEM54, CIMIP2B, CIMAP1B, ATP2C2,
MAP3K19, MST1R, TMEM184A, STAP2, CCL15-CCL14, GALNT3, C11orf16, AP1M2, CXCL17, CAPN13, MYO5C, HOOK2, BCAM, CCDC89, AQP3, PRSS22, LLGL2, ELMO3, LSR, CLDN7, TSPAN19, FUT3, CDHR4, CRACDL, GGT6,
CFAP46, CCDC146, ZG16, EPB41L4B, SPINT2, LRRC56, MSMB, ZMYND10, SNTN, SPAG6, TTLL9, CDC42BPG, AMY1C, MISP, CFAP126, CFAP184, DHRS9, LRRC71, CLDN4, MYO1A, SCGB3A1, CFAP157, CAPN5, FAM216B
